Organism: Homo sapiens
Source: Alliance of Genome Resources disease annotations
Evidence codes: IAGP association of genotype and phenotype

Associated genes (1):
- ASCL5 (achaete-scute family bHLH transcription factor 5): implicated, IAGP

Disease: lobodontia
A tooth disease characterized by supernumerary cusps and a single pyramid-shaped molar root that has material basis in heterozygous mutation in the ASCL5 gene on chromosome 1q32. Canines and premolars may show a tritubercular structure or prominent cusp tips.
Identifier: DOID:0070690
Synonyms: multiple conical teeth; Odd Shapes of Teeth
Parent terms: is a autosomal dominant disease; is a Tooth Abnormalities
